GLRA3
Homo sapiens, miEAA, miRTarBase mature

microRNAs (17):
- hsa-miR-4311
- hsa-miR-5584-5p
- hsa-miR-6867-5p
- hsa-miR-9500
- hsa-miR-6733-5p
- hsa-miR-143-3p
- hsa-miR-6088
- hsa-miR-6856-5p
- hsa-miR-6818-5p
- hsa-miR-574-5p
- hsa-miR-6739-5p
- hsa-miR-5681a
- hsa-miR-6873-5p
- hsa-miR-6077
- hsa-miR-3153
- hsa-miR-6758-5p
- hsa-miR-4770
